CHSY1 (Homo sapiens): relations recorded in MSigDB transcription factor motif sets

CHSY1 has its expression controlled by GTF3A; RUNX2; ZEB1.